# Meningiomas, Multiple

Organism: Homo sapiens
Source: DisGeNET, all sources
Class: Neoplastic Process

Score 0.3 or more (12):
- NF2 (NF2, moesin-ezrin-radixin like (MERLIN) tumor suppressor)
- AKT1 (AKT serine/threonine kinase 1)
- ALAD (aminolevulinate dehydratase)
- CST3 (cystatin C)
- CSTB (cystatin B)
- CTSL (cathepsin L)
- HES1 (hes family bHLH transcription factor 1)
- PGR (progesterone receptor)
- PTEN (phosphatase and tensin homolog)
- SMO (smoothened, frizzled class receptor)
- MLLT10 (MLLT10 histone lysine methyltransferase DOT1L cofactor)
- BAP1 (BRCA1 associated deubiquitinase 1)

Score below 0.1, mostly text-mined (5):
- SMARCB1 (SWI/SNF related BAF chromatin remodeling complex subunit B1)
- SUFU (SUFU negative regulator of hedgehog signaling)
- HOXA7 (homeobox A7)
- HOXA10 (homeobox A10)
- SMARCE1 (SWI/SNF related BAF chromatin remodeling complex subunit E1)

UMLS: C0205834
